Relations of Saccharomyces cerevisiae RPS5 in curated interaction databases, through Pathway Commons

RPS5 interacts with ACO1 (IntAct) [PMID 22034500]; ADH2 (IntAct) [PMID 22034500]; ADH3 (IntAct) [PMID 22034500]; AMN1 (IntAct) [PMID 16429126]; BAT1 (IntAct) [PMID 22034500]; BAT2 (IntAct) [PMID 22034500]; BMS1 (IntAct) [PMID 16429126]; CDC21 (BioGRID) [PMID 25172955]; CDC25 (IntAct) [PMID 16429126]; CDC27 (IntAct) [PMID 16429126]; DSN1 (BioGRID) [PMID 21107429]; EMG1 (IntAct) [PMID 16429126]; ENO1 (IntAct) [PMID 22034500]; ESF1 (IntAct) [PMID 16429126]; FAF1 (IntAct/BioGRID) [PMID 16762320]; GBP2 (BioGRID) [PMID 14769921]; GCN1 (IntAct) [PMID 16429126]; GPN2 (IntAct) [PMID 16429126]; HEM1 (IntAct) [PMID 22034500]; HMG2 (IntAct) [PMID 16429126]; IDH1 (IntAct) [PMID 22034500]; IDH2 (IntAct) [PMID 16429126, 22034500]; IMP3 (IntAct) [PMID 16429126]; IMP4 (IntAct) [PMID 16429126]; KRI1 (IntAct/BioGRID) [PMID 16429126].
RPS5 interacts with KRR1 (IntAct/BioGRID) [PMID 12150911, 15094838, 16429126]; LEU1 (IntAct) [PMID 22034500]; LSM1 (BioGRID) [PMID 23222640]; LTV1 (IntAct) [PMID 16429126]; MCM6 (BioGRID) [PMID 25172955]; MCM7 (BioGRID) [PMID 25172955]; MDH1 (IntAct) [PMID 22034500]; MRM1 (IntAct) [PMID 22034500]; MRP1 (IntAct) [PMID 22034500]; MRPL15 (IntAct) [PMID 22034500]; MRPL17 (IntAct) [PMID 22034500]; MRPL23 (IntAct) [PMID 22034500]; MRPL28 (IntAct) [PMID 22034500]; MRPL3 (IntAct) [PMID 22034500]; MRPL35 (IntAct) [PMID 22034500]; MRPL49 (IntAct) [PMID 22034500]; MRPL51 (IntAct) [PMID 22034500]; MRPS35 (IntAct) [PMID 22034500]; MRPS9 (IntAct) [PMID 22034500]; NAB2 (BioGRID) [PMID 19840948]; NAF1 (BioGRID) [PMID 15798213]; NOB1 (IntAct/BioGRID) [PMID 16429126, 20419091]; NOC4 (IntAct/BioGRID) [PMID 16429126, 22956913, 27929371, 29361028]; NOP14 (IntAct) [PMID 16429126]; NOP56 (IntAct) [PMID 16429126].
RPS5 interacts with NOP58 (IntAct) [PMID 16429126]; ORC1 (BioGRID) [PMID 20595233]; PGK1 (IntAct) [PMID 22034500]; PIN4 (IntAct) [PMID 16429126]; PNO1 (IntAct) [PMID 16429126]; PRP19 (BioGRID) [PMID 11804584]; PWP2 (IntAct/BioGRID) [PMID 12150911, 16429126]; RAI1 (IntAct/BioGRID) [PMID 12612077, 16429126]; RCL1 (IntAct) [PMID 16429126]; RGP1 (IntAct) [PMID 16429126]; RIC1 (IntAct) [PMID 16429126]; RPF2 (IntAct/BioGRID) [PMID 21926967, 23788678]; RPL10 (IntAct) [PMID 16429126]; RPL13A (IntAct) [PMID 16429126, 22034500]; RPL18A (IntAct) [PMID 16429126]; RPL23A (IntAct/BioGRID) [PMID 16429126]; RPL27A (IntAct) [PMID 16429126]; RPL28 (IntAct) [PMID 16429126]; RPL3 (IntAct) [PMID 16429126]; RPL30 (IntAct) [PMID 16429126]; RPL32 (IntAct) [PMID 22034500]; RPL36A (IntAct) [PMID 16429126]; RPL38 (IntAct) [PMID 16429126]; RPL7A (IntAct) [PMID 16429126]; RPN1 (BioGRID) [PMID 18757749].
RPS5 interacts with RPS13 (IntAct) [PMID 16429126]; RPS17A (IntAct) [PMID 16429126]; RPS17B (IntAct) [PMID 16429126]; RPS20 (IntAct) [PMID 16429126]; RPS3 (IntAct) [PMID 16429126]; RRP12 (IntAct) [PMID 16429126]; RRP9 (IntAct/BioGRID) [PMID 12150911, 16429126]; SDH1 (IntAct) [PMID 22034500]; SEN1 (BioGRID) [PMID 22028667]; SKP1 (BioGRID) [PMID 16432255]; SSA1 (IntAct) [PMID 23217712]; SSA2 (IntAct) [PMID 22034500]; TIF1 (IntAct) [PMID 16429126, 22034500]; TOM1 (IntAct/BioGRID) [PMID 16429126, 27552055]; TOP1 (IntAct) [PMID 16429126]; TPI1 (IntAct) [PMID 22034500]; TSR1 (IntAct/BioGRID) [PMID 16429126]; UGP1 (IntAct) [PMID 16429126]; UTP15 (IntAct/BioGRID) [PMID 16429126]; UTP18 (IntAct) [PMID 16429126]; UTP20 (IntAct) [PMID 16429126]; UTP6 (IntAct) [PMID 16429126].
RPS5 is in a complex with RPS12 (IntAct) [PMID 14681455, 26565899, 26686636, 29155690]; RPS13 (IntAct) [PMID 14681455, 26565899, 26686636, 29155690]; RPS15 (IntAct) [PMID 14681455, 26565899, 26686636, 29155690]; RPS2 (IntAct) [PMID 14681455, 26565899, 26686636, 29155690]; RPS20 (IntAct) [PMID 14681455, 26565899, 26686636, 29155690]; RPS3 (IntAct) [PMID 14681455, 26565899, 26686636, 29155690].